# negative regulation of tumor necrosis factor production

Organism: Danio rerio
Source: Gene Ontology annotations
Aspect: biological process
Evidence codes: ISS sequence or structural similarity

Any process that stops, prevents, or reduces the frequency, rate, or extent of tumor necrosis factor production.

Genes annotated directly (1):
- fxr1 (FMR1 autosomal homolog 1): involved in, ISS

Identifier: GO:0032720
Synonyms: down regulation of tumor necrosis factor production; down-regulation of tumor necrosis factor production; downregulation of tumor necrosis factor production; negative regulation TNF production; negative regulation TNF-alpha production; negative regulation tumor necrosis factor-alpha production
Parent terms: is a regulation of tumor necrosis factor production; is a negative regulation of tumor necrosis factor superfamily cytokine production
Regulates: negatively regulates tumor necrosis factor production
